Organism: Schizosaccharomyces pombe
Source: PomBase single-locus phenotype annotations

Genes whose perturbation gives this phenotype (1):
- elf1 (AAA family ATPase Elf1): elf1delta (deletion, reporter gene assay) PMID:29844133

Phenotype: increased number of Rad52 foci during cellular response to bleomycin
A cell phenotype observed in the vegetative growth phase of the life cycle in which the number of sites at which the protein Rad52 (also called Rad22) accumulates is greater than normal during a cellular response to bleomycin.
Identifier: FYPO:0006618
Synonyms: increased number of Rad22 foci during cellular response to bleomycin; increased number of Rad52 foci during cellular response to bleomycin during vegetative growth
Parent terms: is a increased number of Rad52 foci during vegetative growth
